PMC7507321-EMMM-12-e11942-s005.xlsx-Sheet1-Up-regulated Genes
Homo sapiens, Enrichr library Rummagene signatures

Study: PMC7507321
Set type: gene sets mined from supplementary tables of open-access papers
Resource: https://rummagene.com/

Labelled up (290):
ABHD2, ACHE, ACOT7, ACSL4, ACTR10, ADGRV1, AGTR1, AJAP1, ALDH1A1, ALPK3, ANK1, ANKRD29, ANKRD35, ANKRD50, ANXA6, AP1M1, AP2A2, APBA1, APEH, ARHGDIA, ARHGEF28, ATP2A3, ATP5F1A, ATP5F1B, ATP5MC3,
ATP6V0D1, ATP6V0E2, ATP6V1B2, ATP6V1G1, B3GNT2, BBS4, BCAT1, BEND4, BICD1, CADPS2, CBLN1, CCDC136, CCDC85A, CDC25C, CDH8, CDK14, CEP126, CEP170B, CERK, CERS6, CHRNA4, CHRNB3, CHSY3, CLIP3, CLPTM1L,
CLSTN2, CMAS, CNIH3, COL12A1, COPG2, CPLX2, CSDC2, CSMD1, CTIF, CYB561, CYB5R1, CYP2S1, DAPL1, DCLK1, DDAH1, DDC, DENND2A, DENR, DGKH, DHDDS, DLK1, DNAJC6, DPYSL3, DRD2, DRP2,
DSTN, DYNC1I1, EEIG2, EHBP1, EN1, ERBB4, ERC2, FARSB, FOXD4, FOXD4L1, FOXD4L3, FOXD4L4, FOXD4L5, FOXD4L6, FRMPD1, FSD1L, G6PC3, GABRA4, GALNTL6, GAPDH, GBA1, GBE1, GBF1, GFRA1, GHITM,
GNG3, GPI, GPR161, GPR26, GPRIN3, GRIN3A, GSG1L, HARS1, HCFC1R1, HCN4, HK1, HSPA12A, IMMT, INSL3, INSYN1, IRGQ, ITPR1, JAKMIP1, KANK4, KCND3, KCNIP4, KCNJ6, KCNN3, KCNQ3, KCNT2,
KIF21A, KIF26B, KIF3A, KIFAP3, KLHDC10, KLHL1, KLHL13, LMO3, LMOD3, LMX1B, LPGAT1, LPO, LRPAP1, LRRC55, LSM4, LYNX1, LYNX1-SLURP2, MACROD2, MAGED1, MAGI3, MAPRE3, MAST2, MATN3, MCC, MECR,
MFSD6, MSI2, MYRIP, NHSL2, NIPSNAP1, NPM2, NR4A2, NRXN3, NTN1, NTSR1, OCRL, OPA1, OPTN, OR2AG1, OR2AG2, OR2AJ1, OR2M2, OR2M3, OR2M5, OR2M7, OSBPL10, OVOL2, OXCT1, P2RX2, PAPPA,
PBX1, PCDH10, PCSK1, PDZD7, PEG10, PGM2L1, PGR, PID1, PIP5K1B, PITHD1, PLCH1, PLD3, PLEKHB2, PPFIA2, PPM1E, PPP1R12C, PRDX2, PRKAR2B, PRPS1, PRXL2B, PSD3, PSMD12, RAB3C, RABGAP1L, RAPH1,
RASL10B, RCAN2, RDH12, REEP1, REPS2, RET, RGS16, RIMBP2, RLIM, ROBO2, RSPO2, RUNDC3A, SATB1, SCRN1, SCUBE1, SDC1, SDC2, SEMA6D, SERGEF, SGTB, SH3BGRL2, SIAH3, SIN3B, SLC10A4, SLC18A2,
SLC1A1, SLC23A2, SLC2A13, SLC2A6, SLC35D3, SLC35F1, SLC6A3, SLC8A1, SLITRK5, SNCA, SNX10, SNX25, SPCS3, SSBP3, SSTR1, ST3GAL1, ST8SIA6, SUB1, SUDS3, SUSD1, SV2C, SYNGR1, SYNGR3, SYNJ1, SYNPO,
SYT1, SYT17, TBC1D9, TERT, TFF3, TH, THBS4, TMEM132B, TMEM178B, TMEM200C, TMEM255A, TNMD, TPGS2, TRPC6, TRPV2, TTPAL, TUB, TUBA1B, TUBA4A, TUBB2A, TUBB3, TUBB4B, UBB, UBFD1, UCHL1,
UHMK1, UNC13C, USP12, VAMP2, VAT1, VAV2, VAV3, VDAC3, VGLL3, WARS1, XPR1, YWHAG, YWHAZ, ZG16B, ZNF219
